Organism: Homo sapiens
Source: Harmonizome dataset COMPARTMENTS Text-mining Protein Localization Evidence Scores
Set type: cellular component
Association: protein-cellular component associations from automated text-mining of biomedical literature
Measurement: association by text-mining

Genes (21):
- B4GALT5 (beta-1,4-galactosyltransferase 5)
- PAX9 (paired box 9)
- DLX1 (distal-less homeobox 1)
- NOTCH1 (notch receptor 1)
- FRS2 (fibroblast growth factor receptor substrate 2)
- LAX1 (lymphocyte transmembrane adaptor 1)
- PITX2 (paired like homeodomain 2)
- HMX1 (H6 family homeobox 1)
- MSX1 (msh homeobox 1)
- PRRC2A (proline rich coiled-coil 2A)
- LARS1 (leucyl-tRNA synthetase 1)
- SRI (sorcin)
- CALM2 (calmodulin 2)
- CALM3 (calmodulin 3)
- CALM1 (calmodulin 1)
- DYNLL1 (dynein light chain LC8-type 1)
- TUBA1A (tubulin alpha 1a)
- GP2 (glycoprotein 2)
- INA (internexin neuronal intermediate filament protein alpha)
- TNKS2 (tankyrase 2)
- DNM2 (dynamin 2)

Gene set: conoid
A spiral cytoskeletal structure located at the apical end of the apical complex in some apicomplexan parasites. Fibers form a left-handed spiral, and are comprised of tubulin protofilaments organized in a ribbon-like structure that differs from the conventional tubular structure characteristic of microtubules. (Gene Ontology, GO_0020010)
